Organism: Homo sapiens
Source: Harmonizome dataset HMDB Metabolites of Enzymes
Set type: metabolite
Association: protein-metabolite associations by manual literature curation
Measurement: association by literature curation

Genes (34):
DGAT2, MOGAT1, SLC27A1, LIPG, LIPF, MTTP, CD36, APOA1, CEL, PNPLA4, DGAT1, PLB1, APOE, PNLIPRP2, CETP, APOA4, CPT2, LIPE, MOGAT2, CES1, LIPA, LPL, LIPC, CPT1B, PNLIP,
APOC3, APOB, MGLL, PNPLA3, P4HB, MOGAT3, CPT1A, PNLIPRP1, APOA5

Set: TG(18:1(11Z)/20:3(5Z,8Z,11Z)/18:1(11Z))
Link: http://www.hmdb.ca/metabolites/HMDB49324
